Human immunodeficiency virus 1 infection
Rattus norvegicus, miEAA, KEGG mature

microRNAs (28):
rno-let-7a-5p, rno-let-7i-5p, rno-miR-1-3p, rno-miR-124-3p, rno-miR-133a-3p, rno-miR-134-5p, rno-miR-144-3p, rno-miR-146a-5p, rno-miR-15b-5p, rno-miR-16-5p, rno-miR-181c-5p, rno-miR-181d-3p, rno-miR-199a-5p, rno-miR-21-5p, rno-miR-24-3p, rno-miR-27a-3p, rno-miR-290, rno-miR-29a-3p, rno-miR-30c-1-3p, rno-miR-30e-5p, rno-miR-344b-1-3p, rno-miR-34a-5p, rno-miR-350, rno-miR-351-3p, rno-miR-384-5p,
rno-miR-499-5p, rno-miR-98-5p, rno-miR-9a-5p
